microRNA set: GO0007169 transmembrane receptor protein tyrosine kinase signaling pathway
Species: Homo sapiens
Database: miEAA, miRWalk GO mature

microRNAs (71):
- hsa-miR-199a-5p
- hsa-miR-3928-3p
- hsa-miR-200b-3p
- hsa-miR-222-3p
- hsa-miR-185-5p
- hsa-miR-339-5p
- hsa-miR-151a-3p
- hsa-miR-205-5p
- hsa-miR-19b-1-5p
- hsa-miR-196b-5p
- hsa-miR-16-5p
- hsa-miR-424-5p
- hsa-miR-146a-5p
- hsa-miR-25-3p
- hsa-miR-345-5p
- hsa-miR-150-5p
- hsa-miR-331-3p
- hsa-miR-215-5p
- hsa-miR-193b-3p
- hsa-miR-615-3p
- hsa-miR-31-5p
- hsa-miR-29a-3p
- hsa-miR-192-5p
- hsa-miR-509-3p
- hsa-miR-10a-5p
- hsa-miR-559
- hsa-miR-155-5p
- hsa-miR-100-5p
- hsa-miR-625-5p
- hsa-miR-148b-3p
- hsa-miR-124-3p
- hsa-miR-326
- hsa-miR-92a-3p
- hsa-miR-22-3p
- hsa-miR-132-3p
- hsa-miR-375-3p
- hsa-miR-302d-3p
- hsa-miR-27b-3p
- hsa-miR-149-5p
- hsa-miR-765
- hsa-miR-128-3p
- hsa-miR-21-5p
- hsa-miR-199b-5p
- hsa-miR-335-5p
- hsa-miR-126-3p
- hsa-miR-24-3p
- hsa-miR-26b-5p
- hsa-miR-342-5p
- hsa-miR-198
- hsa-miR-98-5p
- hsa-miR-130b-3p
- hsa-miR-330-3p
- hsa-miR-548d-3p
- hsa-miR-9-5p
- hsa-miR-10b-5p
- hsa-miR-218-5p
- hsa-miR-372-3p
- hsa-miR-624-5p
- hsa-miR-421
- hsa-miR-7-5p
- hsa-miR-182-5p
- hsa-miR-200c-3p
- hsa-miR-19b-3p
- hsa-miR-19a-3p
- hsa-miR-766-3p
- hsa-miR-125a-5p
- hsa-miR-485-3p
- hsa-miR-125b-5p
- hsa-miR-384
- hsa-miR-617
- hsa-let-7f-5p
